Transcription factor: NFE2L2 (NFE2 like bZIP transcription factor 2)
Species: Homo sapiens
Database: ChEA3 tissue library, ovary
Content: genes co-expressed with the factor in samples of this tissue

Co-expressed genes (300):
IFRD1 MARCHF7 NCKAP1 NT5C2 ORMDL1 SLC35A5 CANX GFPT1 PRKRA NUDT4 KLF3 UBXN4 MBNL2 RIMOC1 CLDN12 SP3 UBE2D3 SGCE CALM2 CEBPG SLC71A1 CCNI RIOK3 ASNS DLD
POLR2M KRIT1 IKZF5 SF3B1 LCA5 SLC25A36 BTF3L4P2 CGGBP1 SLC38A1 CSNK2A1 AC016717.1 SRP9 WASL RAB14 ASNSD1 EIF4G2 TMBIM6 LEPROT MOSPD2 FAM107B INTS14 IDH1 PREPL SLC38A2 CCPG1
NFIL3 TSN POT1 LYSMD3 UBTD2 RABL3 YTHDF2 SEL1L XPOT VPS26A AIDA GOLGA7 SYPL1 NAA50 AFTPH TMED10 TES RAB6A HSD17B12 CWC22 FBXO7 MEGF9 GNA13 ZFR METTL4
CFAP97 PNRC2 PSAT1 MTUS1 LAMTOR3 CEP20 LAMP2 HERPUD1 GPBP1 ACTR3 SEC62 CLDN1 PDIK1L RAB10 NCK1 GRPEL2 CASD1 PWWP2A ADNP MAT2B GABPA MBD4 TANK STAMBP MAP4K3
ZBTB21 UBE2E3 ZBTB33 FBXO28 SHOC2 DARS1 RNF103 ADAM17 API5 CYBRD1 FOXN2 SRI CCNT2 CUL1 ELF1 AP3M1 IMPACT COPB2 SLAIN2 ZC3H7A CD46 PAK2 RPS27 RP5-850E9.3 SPTY2D1
ADD3 SPIN1 TXNL1 DCTN4 NT5C3A RMP64 GOLGA5 YWHAZ SEPTIN2 CCDC110 ADAM10 ATP11B RNF13 HSPA9 PRKAR1A MOSPD1 RAB18 WWTR1 DNAJB9 VEZF1 ACTR2 ARFIP1 PPP2R2A VTA1 OLA1
HMG20A DSG2 MTND4P9 ATAD1 CREB1 FHIP2A CREG1 TFG SH3BGRL2 EIF3M UBXN2B COPS2 YIPF5 UBE2B SHTN1 TP53BP2 USP44 RBM39 AC006449.1 AC006449.2 ZKSCAN8 IST1 NMI CNST SRSF3
SRP72 ZNF146 GTF2IP23 ASAH1 SELENOF MOB4 TBC1D15 RPS6KA3 VAPA WARS2 RMC1 PRRC1 HERPUD2 CEP57 RAB11FIP2 DRAM2 INTS7 ZC3H11A MAP1LC3B ATG5 MIA2 HMGN4 MTRR STAM2 SGMS2
LGALS8 FKTN POLR2B MEX3C ABHD13 LRRC8D RPF2 STXBP3 METTL18 AGFG1 SUMO1 EIF1 NAMPT DDX5 MKLN1 DSTN TAB2 PPHLN1 TMEM267 PRPF40A PPP6C ZMPSTE24 SLC25A12 ZSCAN21 GLCE
TAX1BP1 PPP3R1 IARS1 EXOC1 CLINT1 COMMD2 CCNYL1 BAG5 STAT1 RHOT1 PCNP MTPN MMGT1 EPC2 ATP6V1A TBK1 PERP MTERF1 RYBP ARL5B MRPS10 RP11-111K18.1 WDR89 LRIF1 MINDY2
BTG1 RBM27 PRKAA1 WDR48 SCP2 ZNF322 TRUB1 ZMYND11 CTDSPL2 MTX3 CEBPZ MIER1 TRMT1L EPRS1 TRAPPC13 CPSF3 AZIN1 ATP6V1C1 RBMS1 GPR137B RSL1D1 CAPZA2 BLOC1S5-TXNDC5 PPIL4 SLC71A2
PPM1A IREB2 PJA2 PUM2 BTF3L4 SLC30A6 DNAJC19P5 ZNF148 IPMK TAF7 MYNN MED4 HSD17B11 ATP6V1E1 GHITM FRS2 RAD17 ORC5 EFCAB14 AP5M1 LMAN1 BNIP2 HBP1 GGPS1 CNBP
